Organism: Drosophila melanogaster
Source: FlyEnrichr library GO Biological Process GeneRIF Predicted zscore
Set type: genes predicted for the term from their co-expression with genes already linked to it

Genes (24):
AlaRS Arp3 cmet cnk cpa cpb Cyfip Dcr-1 dos Ge-1 IntS14 Iswi Klp61F mop mst ncd Nup214 pav Rip11 scny scra Sec6 SMC1 TER94

Set: transport along microtubule (GO:0010970)
